stress-activated MAPK cascade
Aspergillus nidulans FGSC A4, Gene Ontology annotations

A MAPK cascade that starts with the activation of a stress-activated MAP kinase cascade.

Identifier: GO:0051403
Synonyms: stress-activated MAPK signaling pathway; stress-activated MAPK signalling pathway; stress-activated MAPKKK cascade; stress-activated MAPKKK signaling pathway; stress-activated MAPKKK signalling pathway
Parent terms: is a MAPK cascade; is a stress-activated protein kinase signaling cascade
Child terms with annotated genes: cell integrity MAPK cascade (1)
Aspect: biological process
Evidence codes: IBA biological aspect of ancestor; IEA electronic annotation

Genes annotated directly (3):
- mpkC (mitogen-activated protein kinase mpkC): involved in, IBA
- sakA (mitogen-activated protein kinase hogA): involved in, IBA
- sskB (putative MAP kinase kinase kinase SskB): involved in, IEA

Further genes annotated to more specific terms (1):
- ANIA_04189 (putative mitogen-activated protein kinase kinase mkkA)
